Gene class: Adipose visceral - Adipocytes (Visceral) (cell type enriched in tissue)
Species: Homo sapiens
Database: Human Protein Atlas

Genes (549):
AOC2, PXMP2, SLC29A2, CCDC69, FABP9, FASN, DMAC2L, ACSS3, RAC3, HSPB7, KLHL25, FOXP4, MME, AIFM1, PHLDA3, SUCLG1, RGS3, ACSL1, LRRIQ3, CNTN3, KLB, GUCD1, EMC3, ELOVL3, SUCLA2,
NUDT8, AGPAT2, ACSS2, TMEM53, GPATCH11, BCAP31, IARS2, MGAT3, PSKH1, PGD, MESP1, STK39, ENSG00000203546, PTGER3, DGAT2, GCHFR, DLD, AGXT, MARCHF2, OPLAH, ABCC11, MEGF8, RRAGC, CDH20, LRIG1,
FAM234A, LDHB, PJA1, GLRB, SRCIN1, PTPRF, PRR5, PGM1, ETFDH, HCAR1, CLMP, SPINK6, POLN, MRAS, C14orf180, HCAR2, NNT, PCOLCE2, ORMDL3, GCSH, TSKU, GSTZ1, G0S2, COQ8A, HCAR3,
SSC4D, HACD1, ECHDC3, TECR, PRDX2, AQP7B, ME1, APOL6, FBXL5, PEMT, FFAR4, VEGFB, DBI, UQCRFS1, ALDH2, PPARG, ETFB, ATP1A2, CPT2, KLHL31, MYORG, MTHFD1, ACO2, GPI, HR,
RBP4, CES1, KLLN, FCN2, SLC2A4, LPIN1, DTX1, STOX1, PSAT1, SNN, MIEF1, POLR2E, RRAGD, ALAS1, FGFBP2, ZBTB7B, CABLES1, COX7A1, LIPE, PHLDB1, CHCHD10, PLIN5, CCNB3, INPP5K, TLN2,
PCK1, POR, ATP6V0E2, CCDC158, PSMD8, PFKFB3, ASPH, AP5B1, EPB41L4B, SLC16A7, WDR93, ACSF2, CD151, GPAM, CLDN2, CYC1, ITSN1, EIF4EBP1, ACACA, NFU1, GPAT3, GPR180, MYMX, LAMB3, SLC29A4,
ASS1, FAH, TRPM1, PRODH, ALDH1L1, NET1, CDKN2B, TF, SETD9, TSPO, SDHB, ITGA7, AURKAIP1, SLC25A16, TUBB4B, GPR153, ACSM5, AKR1C3, ITPK1, MKNK2, PFKFB1, C19orf12, NIT2, FOXN4, MAOA,
KCNIP2, TST, AQP7, SPMIP6, TM7SF2, CRYBG1, SDHA, RTN4RL1, PCK2, SLC22A3, PRDX6, POLR2L, NDUFB9, UCP2, APMAP, PCCA, GPT2, DHRS11, STRADB, TMEM132C, ENPP1, CPN2, PRKCD, SYNE3, SLC5A6,
RTN4, TRARG1, ADRA2A, ECHS1, ACACB, RETREG1, TYRO3, PDE8B, FAM47E, IRS2, AKR1C2, KANK1, ABCD1, TMEM120A, THRSP, ANKRD53, BHMT2, GARIN1A, ABCC6, AFF2, HADH, HEBP2, RP1, ACAA2, CIMIP2B,
SAA2, PNPLA2, MGST1, APCDD1, BDH1, TMEM268, RASSF4, QDPR, CLUH, IMPDH1, GPT, PEX5, MCCC1, PEX11A, HSDL2, PEX19, IRF8, TESK1, CIDEC, C2CD2, SLC25A10, PDHX, DNAJC30, TBC1D16, PPP2R1B,
DHDDS, TKT, GCLC, ADIPOQ, NKAPL, DHFR, RNPEPL1, MMP15, PRR18, PMM1, LETM1, PDP2, APOB, ELMOD3, MCCC2, ACADL, PWWP2B, TIMP4, CSPG5, PDHA1, RETSAT, PPP1R1B, DDT, SIK2, SPATA9,
PPP1R16A, MAP7D1, ECHDC1, CD99L2, NNAT, CEBPA, ADRB1, PEBP1, GINS3, CDKN2C, TLCD2, CYB5A, FBXO27, DGCR6, MAPT, ANXA6, CS, ACO1, PGCKA1, HSD17B10, NDUFV3, ACAT1, AQP11, NSDHL, TENM3,
OXCT1, SCRN2, LVRN, COX5A, FAAH, RDH5, ELOVL5, HINT2, PLIN4, AGPAT3, MRPL46, SDHC, PC, PRXL2A, MYZAP, TMEM52, EPB42, MYH14, MTURN, TNIP1, MLXIPL, CRAT, ECH1, DGAT1, AZGP1,
ZSWIM2, PHYH, AKR1C1, MMD, GHR, BTBD6, CDO1, MAOB, ACY1, SGK2, TRHDE, MRPS11, RNF157, ACOT2, ATP5PF, DDX28, MTCH2, GPBAR1, FGFRL1, FAM168B, ALDH6A1, SLC27A2, STBD1, ATP9A, ACOT1,
SCD, VKORC1L1, NANOS1, ACVR1C, SLC25A51, CKB, MARK1, RIDA, OGDH, LEP, TTC38, DEFB132, DHCR24, H2AJ, PNPLA3, SORBS1, PDE3B, DNAH9, STAT5A, IDH1, DOLK, KLF14, SLC6A8, ALDOC, SLC25A33,
MTARC1, LGALS12, NDUFC2, RMDN3, C10orf90, KLHDC8B, NMB, GPD1, CIDEA, ETFA, NXNL1, SLC33A2, CISD3, YWHAG, CAMK1, ERV3-1, SUOX, PECR, DLAT, UQCRC2, CNTFR, ANKEF1, FITM2, PCCB, RTN1,
S100B, FZD4, FTCDNL1, PCYT2, SHMT1, LPL, HOOK2, ATP5F1A, ACADS, HAGH, CCDC107, GREB1L, KCNB1, FZD5, MOCS1, GCDH, ABHD5, ACOT4, MGST3, MECR, PDK2, AIFM2, TMBIM1, CLCNKA, CSPG4,
ADISSP, CLPTM1, TMEM164, PLAAT5, NWD2, FRMD4A, GYG2, RTN3, ZBTB42, PLIN1, PPP1R1A, FAM151A, ATP5F1B, GJC3, DMRTA1, FAIM, MACIR, SH3KBP1, FAM240C, SLC1A5, PRADC1, SLC19A3, DCXR, HACD2, POLR3H,
SUV39H1, SLC1A3, PIEZO1, NDUFS1, BPHL, CPM, ABHD15, RASL10B, UFSP1, ALG14, MOGAT1, PRKAR2B, NDUFA7, CTIF, EHHADH, BLCAP, SLC15A5, ALDH4A1, REEP6, TREH, GGCT, SORT1, MC5R, PTPMT1, SLC66A2,
SLC25A1, ESYT1, GATB, ABCD2, UQCRH, ADCY5, MDH1, GABRE, MRAP, CAT, PRRT4, HOGA1, FMC1, KRT79, BCKDHB, COX14, PYGB, TK2, TUBB6, ASPNAT, ZBED3, SLC25A20, GRK3, SLC35C1, BTD,
GYS1, FH, GPX1, PPARA, PLAAT3, FAM89A, AACS, ADIPOR2, BOK, GPD1L, SAA1, TALDO1, HEPACAM, PYGL, MYO1C, SAA4, MAPKAP1, LDHD, RXRA, RPLP2, SNTA1, ATP5MC3, NPR1, ALDH9A1, ATPAF1,
NQO2, DUSP4, HK2, PGRMC1, PDXK, ACOX1, SLC7A10, AOC3, GSE1, TUBB2A, DHTKD1, SLC7A6, YBX2, EIF4EBP2, VTI1B, NTSR2, MYO16, MLYCD, LGR4, DECR1, GPX4, GPLD1, PLEKHG6, GLIS1
